Primary Dysautonomias
Homo sapiens, Rat Genome Database disease ontology annotations

Disorders of the AUTONOMIC NERVOUS SYSTEM occurring as a primary condition. Manifestations can involve any or all body systems but commonly affect the BLOOD PRESSURE and HEART RATE.

Identifier: DOID:9003171
Synonyms: dysautonomia; dysautonomias; primary dysautonomia
Parent terms: is a autonomic nervous system disease
Child terms with annotated genes: familial dysautonomia (1); multiple system atrophy (37); Orthostatic Intolerance (15)
Evidence codes: EXP inferred from experiment; IAGP association of genotype and phenotype

Genes annotated directly (4):
- TPSAB1 (tryptase alpha/beta 1): EXP from CTD PMID:27749843
- ELP1 (elongator acetyltransferase complex subunit 1): IAGP from ClinVar PMID:25741868
- IL6ST (interleukin 6 cytokine family signal transducer): IAGP from ClinVar PMID:17576681
- COL4A1 (collagen type IV alpha 1 chain): IAGP from ClinVar

Further genes annotated to more specific terms (50):
ABCB1, AMBRA1, AMER1, APTX, ATP2B3, ATP5F1B, ATXN2, ATXN7, AVP, CASQ2, COQ2, CYB561, DBH, FAS, GDNF, GNAS, GNB3, HMOX1, HSPA5, HSPA8, HYOU1, IGF2, KLK6, KMT2D, MAPT,
MIR96, MT-ND2, MT3, NHSL2, NPPB, NQO1, NUP62, OPRD1, OPRM1, P4HB, PDE10A, PDIA3, PHKA1, POMT2, RTL9, RYR1, SLC1A1, SLC6A2, SLC6A6, SNCA, TBP, TCEAL4, TSEN54, VAC14, VCP
